congenital disorder of glycosylation Il
Saccharomyces cerevisiae S288C, Alliance of Genome Resources disease annotations

A congenital disorder of glycosylation I that is characterized by progressive microcephaly, hypotonia, developmental delay, drug-resistant infantile epilepsy, and hepatomegaly and has material basis in homozygous mutation in the ALG9 gene on chromosome 11q23.

Identifier: DOID:0080564
Synonyms: ALG9 CONGENITAL DISORDER OF GLYCOSYLATION; CDG1L; CDG Il; CDGIl; congenital disorder of glycosylation 1l; congenital disorder of glycosylation, type 1L
Parent terms: is a congenital disorder of glycosylation type I; is a autosomal recessive disease
Evidence codes: IEA electronic annotation

Associated genes (1):
- ALG9 (dolichyl-P-Man:Man(6)GlcNAc(2)-PP-dolichol alpha-1,2-mannosyltransferase): implicated via orthology, IEA based on ALG9 (Hsa)
